Thrombocytopenia due to platelet alloimmunization
Homo sapiens, Enrichr library DisGeNET

Set type: genes associated with a disease
Resource: https://www.disgenet.org

Genes (52):
- ANP32B (acidic nuclear phosphoprotein 32 family member B)
- BMI1 (BMI1 proto-oncogene, polycomb ring finger)
- CD44 (CD44 molecule (IN blood group))
- CD72 (CD72 molecule)
- CD86 (CD86 molecule)
- CDR3 (Cerebellar degeneration-related autoantigen-3)
- COMMD3-BMI1 (COMMD3-BMI1 readthrough)
- CRP (C-reactive protein)
- CXCR4 (C-X-C motif chemokine receptor 4)
- FCGR1A (Fc gamma receptor Ia)
- FCGR3A (Fc gamma receptor IIIa)
- FCGRT (Fc gamma receptor and transporter)
- GP1BA (glycoprotein Ib platelet subunit alpha)
- GP9 (glycoprotein IX platelet)
- HAVCR2 (hepatitis A virus cellular receptor 2)
- HSPB3 (heat shock protein family B (small) member 3)
- IDO1 (indoleamine 2,3-dioxygenase 1)
- IL10 (interleukin 10)
- IL17A (interleukin 17A)
- IL17D (interleukin 17D)
- IL17F (interleukin 17F)
- IL18 (interleukin 18)
- IL1RN (interleukin 1 receptor antagonist)
- IL2 (interleukin 2)
- IL21 (interleukin 21)
- IL23A (interleukin 23 subunit alpha)
- IL23R (interleukin 23 receptor)
- IL27 (interleukin 27)
- IL33 (interleukin 33)
- IL4 (interleukin 4)
- IL9 (interleukin 9)
- KRT20 (keratin 20)
- MIR130A (microRNA 130a)
- MIR146A (microRNA 146a)
- MIR200C (microRNA 200c)
- MIR409 (microRNA 409)
- MPL (MPL proto-oncogene, thrombopoietin receptor)
- MS4A1 (membrane spanning 4-domains A1)
- NLRP3 (NLR family pyrin domain containing 3)
- NR3C1 (nuclear receptor subfamily 3 group C member 1)
- PTPN22 (protein tyrosine phosphatase non-receptor type 22)
- RHD (Rh blood group D antigen)
- RUNX3 (RUNX family transcription factor 3)
- SEMA6A (semaphorin 6A)
- STAT1 (signal transducer and activator of transcription 1)
- TLR4 (toll like receptor 4)
- TNF (tumor necrosis factor)
- TNFAIP3 (TNF alpha induced protein 3)
- TNFRSF13B (TNF receptor superfamily member 13B)
- TNFSF13 (TNF superfamily member 13)
- TNFSF13B (TNF superfamily member 13b)
- VDR (vitamin D receptor)
